Organism: Danio rerio
Source: Gene Ontology annotations
Aspect: biological process
Evidence codes: IBA biological aspect of ancestor; IEA electronic annotation; ISS sequence or structural similarity

Genes annotated directly (4):
- dph1 (diphthamide biosynthesis 1): involved in, IEA; ISS; IBA
- dph2 (diphthamide biosynthesis 2): involved in, IEA; ISS; IBA
- dph6 (diphthamine biosynthesis 6): involved in, IEA
- dph5 (diphthamide biosynthesis 5): involved in, IEA

GO term: protein histidyl modification to diphthamide
The modification of peptidyl-histidine to 2'-(3-carboxamido-3-(trimethylammonio)propyl)-L-histidine, known as diphthamide, found in translation elongation factor EF-2. The process occurs in eukaryotes and archaea but not eubacteria.
Identifier: GO:0017183
Synonyms: peptidyl-diphthamide anabolism from peptidyl-histidine; peptidyl-diphthamide biosynthetic process from peptidyl-histidine; peptidyl-diphthamide formation from peptidyl-histidine; peptidyl-diphthamide synthesis from peptidyl-histidine
Parent terms: is a protein modification process
